Organism: Rattus norvegicus
Source: Gene Ontology annotations
Aspect: cellular component
Evidence codes: ISO sequence orthology; ISS sequence or structural similarity

Genes annotated directly (1):
- Muc2 (mucin 2, oligomeric mucus/gel-forming): located in, ISS; ISO

GO term: inner mucus layer
The inner of two mucus layers secreted by epithelial cells in the colon; the inner mucus layer is firmly attached to the epithelium, is densely packed with a compact stratified appearance and is devoid of bacteria.
Identifier: GO:0070702
Parent terms: is a mucus layer
